GO term: phospholipid-translocating ATPase complex
Species: Bos taurus
Database: Gene Ontology annotations
Description: A protein complex that functions as a phospholipid-translocating P-Type ATPase.
Identifier: GO:1990531
Synonyms: aminophospholipid translocase complex; APLT complex; P4-ATPase complex; phospholipid flippase complex
Parent terms: is a transporter complex
Aspect: cellular component
Evidence codes: IEA electronic annotation; ISS sequence or structural similarity

Genes annotated directly (2):
- ATP8A1 (ATPase phospholipid transporting 8A1): part of, ISS
- CDC50A (cell division cycle 50 P4-ATPase accessory subunit A): part of, ISS

Genes annotated directly: part of, IEA (9):
- ATP11B (ATPase phospholipid transporting 11B (putative))
- ATP10D (ATPase phospholipid transporting 10D (putative))
- ATP8B1 (ATPase phospholipid transporting 8B1)
- ATP8B4 (ATPase phospholipid transporting 8B4 (putative))
- ATP10A (ATPase phospholipid transporting 10A (putative))
- CDC50B (cell division cycle 50 P4-ATPase accessory subunit B)
- ATP8A2 (ATPase, aminophospholipid transporter, class I, type 8A, member 2)
- ATP10B (ATPase phospholipid transporting 10B (putative))
- ATP11A (ATPase phospholipid transporting 11A)
